Organism: Canis lupus familiaris
Source: Gene Ontology annotations
Aspect: biological process
Evidence codes: IEA electronic annotation

Genes annotated directly: involved in, IEA (10):
- ADAM10 (ADAM metallopeptidase domain 10)
- CXCL16 (C-X-C motif chemokine ligand 16)
- JAK2 (Janus kinase 2)
- MAP2K7 (mitogen-activated protein kinase kinase 7)
- NUB1 (negative regulator of ubiquitin like proteins 1)
- RIPK1 (receptor interacting serine/threonine kinase 1)
- SMPD1 (sphingomyelin phosphodiesterase 1)
- SPHK1 (sphingosine kinase 1)
- TNFRSF11A (TNF receptor superfamily member 11a)
- TRIM32 (tripartite motif containing 32)

Further genes annotated to more specific terms (63):
- TNFRSF13C (TNF receptor superfamily member 13C)
- FOXO3 (forkhead box O3)
- COMMD7 (COMM domain containing 7)
- BIRC2 (baculoviral IAP repeat containing 2)
- CXCL8 (C-X-C motif chemokine ligand 8)
- PTK2B (protein tyrosine kinase 2 beta)
- CRHBP (corticotropin releasing hormone binding protein)
- ZFP36L2 (ZFP36 ring finger protein like 2)
- TNFRSF4 (TNF receptor superfamily member 4)
- ANKRD1 (ankyrin repeat domain 1)
- GSDME (gasdermin E)
- TANK (TRAF family member associated NFKB activator)
- CD70 (CD70 molecule)
- PYCARD (PYD and CARD domain containing)
- TNFSF18 (TNF superfamily member 18)
- SFRP1 (secreted frizzled related protein 1)
- TNFRSF17 (TNF receptor superfamily member 17)
- GBA1 (glucosylceramidase beta 1)
- PLVAP (plasmalemma vesicle associated protein)
- ASAH1 (N-acylsphingosine amidohydrolase 1)
- TNFRSF1B (TNF receptor superfamily member 1B)
- ILK (integrin linked kinase)
- NFKB1 (nuclear factor kappa B subunit 1)
- TNF
- TRAF5 (TNF receptor associated factor 5)
- NKX3-1 (NK3 homeobox 1)
- ST18 (ST18 C2H2C-type zinc finger transcription factor)
- NR1D1 (nuclear receptor subfamily 1 group D member 1)
- DCSTAMP (dendrocyte expressed seven transmembrane protein)
- ZFP36L1 (ZFP36 ring finger protein like 1)
- NR2C2 (nuclear receptor subfamily 2 group C member 2)
- TRAF3IP2 (TRAF3 interacting protein 2)
- CHUK (component of inhibitor of nuclear factor kappa B kinase complex)
- OCSTAMP (osteoclast stimulatory transmembrane protein)
- GPER1 (G protein-coupled estrogen receptor 1)
- ARHGEF28 (Rho guanine nucleotide exchange factor 28)
- INPP5K (inositol polyphosphate-5-phosphatase K)
- CACTIN (cactin, spliceosome C complex subunit)
- NSMAF (neutral sphingomyelinase activation associated factor)
- NFE2L2 (NFE2 like bZIP transcription factor 2)
- AKAP13 (A-kinase anchoring protein 13)
- ZFP36 (ZFP36 ring finger protein)
- GATA3 (GATA binding protein 3)
- RRAGA (Ras related GTP binding A)
- RELA (RELA proto-oncogene, NF-kB subunit)
- TRAF2 (TNF receptor associated factor 2)
- DAB2IP (DAB2 interacting protein)
- GBP1 (guanylate binding protein 1)
- FAS (Fas cell surface death receptor)
- CARD14 (caspase recruitment domain family member 14)
- IKBKB (inhibitor of nuclear factor kappa B kinase subunit beta)
- BRCA1 (BRCA1 DNA repair associated)
- NFKBIA (NFKB inhibitor alpha)
- ARHGEF2 (Rho/Rac guanine nucleotide exchange factor 2)
- TNFRSF1A (TNF receptor superfamily member 1A)
- TIFA (TRAF interacting protein with forkhead associated domain)
- NFKBIE (NFKB inhibitor epsilon)
- TRAF3 (TNF receptor associated factor 3)
- TNFRSF18 (TNF receptor superfamily member 18)
- ARHGEF18 (Rho/Rac guanine nucleotide exchange factor 18)
- ADAMTS12 (ADAM metallopeptidase with thrombospondin type 1 motif 12)
- BCL3 (BCL3 transcription coactivator)
- HAS2 (hyaluronan synthase 2)

GO term: response to tumor necrosis factor
Any process that results in a change in state or activity of a cell or an organism (in terms of movement, secretion, enzyme production, gene expression, etc.) as a result of a tumor necrosis factor stimulus.
Identifier: GO:0034612
Synonyms: response to TNF
Parent terms: is a response to cytokine
Child terms with annotated genes: cellular response to tumor necrosis factor (66)
